microRNA set: ESC Pluripotency Pathways
Species: Homo sapiens
Database: miEAA, miRPathDB WikiPathways mature

microRNAs (102):
hsa-let-7b-3p, hsa-miR-100-5p, hsa-miR-101-3p, hsa-miR-105-5p, hsa-miR-106b-5p, hsa-miR-125a-5p, hsa-miR-125b-5p, hsa-miR-126-3p, hsa-miR-128-3p, hsa-miR-130a-3p, hsa-miR-132-3p, hsa-miR-133b, hsa-miR-135a-5p, hsa-miR-135b-5p, hsa-miR-139-5p, hsa-miR-140-5p, hsa-miR-143-3p, hsa-miR-144-3p, hsa-miR-145-5p, hsa-miR-148a-3p, hsa-miR-152-3p, hsa-miR-154-3p, hsa-miR-154-5p, hsa-miR-155-5p, hsa-miR-15a-5p,
hsa-miR-15b-5p, hsa-miR-181a-5p, hsa-miR-181c-3p, hsa-miR-184, hsa-miR-195-5p, hsa-miR-196b-3p, hsa-miR-196b-5p, hsa-miR-199a-5p, hsa-miR-19a-3p, hsa-miR-200a-3p, hsa-miR-200a-5p, hsa-miR-200c-3p, hsa-miR-203a-3p, hsa-miR-2054, hsa-miR-20a-5p, hsa-miR-20b-5p, hsa-miR-21-5p, hsa-miR-214-3p, hsa-miR-216b-5p, hsa-miR-22-3p, hsa-miR-221-3p, hsa-miR-223-3p, hsa-miR-224-5p, hsa-miR-23a-3p, hsa-miR-26a-5p,
hsa-miR-27a-3p, hsa-miR-27a-5p, hsa-miR-2861, hsa-miR-29a-3p, hsa-miR-29a-5p, hsa-miR-29b-3p, hsa-miR-29c-3p, hsa-miR-302a-5p, hsa-miR-30a-5p, hsa-miR-3144-3p, hsa-miR-34a-3p, hsa-miR-374b-5p, hsa-miR-376c-3p, hsa-miR-378a-3p, hsa-miR-3927-5p, hsa-miR-424-5p, hsa-miR-425-5p, hsa-miR-4261, hsa-miR-429, hsa-miR-4304, hsa-miR-433-3p, hsa-miR-451a, hsa-miR-4632-3p, hsa-miR-4643, hsa-miR-4675,
hsa-miR-4720-3p, hsa-miR-4741, hsa-miR-4766-3p, hsa-miR-4783-5p, hsa-miR-4804-3p, hsa-miR-494-3p, hsa-miR-497-5p, hsa-miR-499a-3p, hsa-miR-503-5p, hsa-miR-5089-3p, hsa-miR-519d-3p, hsa-miR-574-3p, hsa-miR-585-3p, hsa-miR-6074, hsa-miR-624-5p, hsa-miR-625-3p, hsa-miR-663a, hsa-miR-675-3p, hsa-miR-6789-3p, hsa-miR-6808-3p, hsa-miR-6816-3p, hsa-miR-6826-5p, hsa-miR-6834-5p, hsa-miR-6838-5p, hsa-miR-7-5p,
hsa-miR-7109-3p, hsa-miR-93-5p
